microRNA set: lateral sprouting from an epithelium (GO:0060601)
Species: Homo sapiens
Database: miEAA, GO Annotations indirect mature

microRNAs (4):
- hsa-miR-1-3p
- hsa-miR-125b-5p
- hsa-miR-186-5p
- hsa-miR-19b-1-5p
